negative regulation of determination of dorsal identity (GO:2000016)
Homo sapiens, miEAA, GO Annotations indirect mature

microRNAs (8):
- hsa-miR-135a-3p
- hsa-miR-211-5p
- hsa-miR-335-5p
- hsa-miR-4645-3p
- hsa-miR-5692a
- hsa-miR-633
- hsa-miR-7845-5p
- hsa-miR-96-5p
